Organism: Homo sapiens
Source: Probes & Drugs

Targets (4):
- KMT2A (lysine methyltransferase 2A): biochemical pActivity 4.35
- PFF0160C: biochemical pActivity 5.38
- DHOD: biochemical pActivity 5.38
- MEN1 (menin 1): biochemical pActivity 4.35

Compound: WAY-237190
